Organism: Arabidopsis thaliana
Source: Gene Ontology annotations
Aspect: cellular component
Evidence codes: IBA biological aspect of ancestor; IDA direct assay; IEA electronic annotation

Genes annotated directly (2):
- DET3 (vacuolar ATP synthase subunit C (VATC) / V-ATPase C subunit / vacuolar proton pump C subunit (DET3)): part of, IDA PMID:10617574; IBA
- AT3G42050 (vacuolar ATP synthase subunit H family protein): part of, IEA; IBA

Genes annotated directly: part of, IBA (10):
TUF VAB1 VAB2 VAB3 VAG2 VATG3 VHA-A VHA-E2 VHA-E3 VMA10

GO term: vacuolar proton-transporting V-type ATPase, V1 domain
The V1 domain of a proton-transporting V-type ATPase found in the vacuolar membrane.
Identifier: GO:0000221
Synonyms: vacuolar hydrogen ion-transporting ATPase V1 domain
Parent terms: is a proton-transporting V-type ATPase, V1 domain; part of vacuolar proton-transporting V-type ATPase complex
